Organism: Mus musculus
Source: ChIP-Atlas target genes
Method: ChIP-seq peaks within 1 kb of the transcription start site, averaged over public experiments; at most 1,000 genes are listed

Genes ranked by mean peak score (1000):
Ptpn2, Zfp963, Zfp866, Spg11, Napepld, Yeats4, Sgf29, Urgcp, Tm2d1, Chrac1, Pofut2, Taf13, Dennd6a, Alg1, Selenot, Rita1, Ddx54, Mphosph9, Mtrfr, Puf60, Zfp959, Uqcc2, Tmem175, Gak, Nubp1,
Map2k2, Scyl1, Slc9a1, Zfp568, Oxsm, Ngly1, Ndufa6, Pts, Amacr, Diablo, Ctnnb1, Arid5a, Kat2a, Zfp119a, Zfp869, Zfp119b, Srsf7, Sar1a, Kifbp, Uhmk1, Zfp868, Nipa2, Pdcd6ip, Pole4, Ddx59,
Leng8, Cdc42, Smg5, Ociad1, Vma12, Poldip2, Seh1l, Chchd2, Prdx1, Capn7, Pitpna, Taf6, Cnpy4, Lmtk2, Tbc1d20, Ndufc1, Dmxl1, Rraga, Insig1, 1700066M21Rik, Csrnp2, Psmd3, Cdc23, Mob1a, Rab11b,
Atxn7l3b, Ppp1r2, Exosc2, Kansl2, Gxylt1, Apc, Rhbdd2, Zscan25, Gcsh, Psmd8, Pafah1b1, Senp5, Txnl4a, Naa12, AU041133, Kctd18, Slbp, Pkd1, Rnpc3, Smim10l1, Unc50, Kif5b, Coa5, Mrpl28, Cox5a,
Traf6, Srp9, Copz1, Clk4, BC049762, Haus1, Atp5f1a, Eif4h, Aqr, Fam53a, Twsg1, Bub3, Coq10b, Pttg1ip, Hnrnph1, Map2k1, Sod2, Klhl9, Ttc32, Cyth2, Rnf216, Abcf1, Atg4d, Zfp433, Gm32687,
Tango6, Hif1an, Lman1, Smim12, Rpl22l1, Arglu1, Bsg, Fbxw5, C8g, Nudc, Dnajc30, Dgcr2, Bud23, Naa25, Slc20a1, Ufl1, Taf4, Rtf1, Mysm1, Tmf1, Zbtb8os, Rbbp4, Gosr1, Farsa, Grb2,
Rnf215, Magoh, Hps3, Rrn3, Ssbp1, Rpn1, Rbm12b1, Pcbp2, Rsrc2, Kntc1, Dnajc25, Mrps28, Sub1, Dynlt2a2, Dynlt2a3, Mrps35, Zfand1, Lrpap1, Rp9, Tgfbr1, Anapc5, Rabgap1, Rft1, Zfp598, Rlf,
D2hgdh, Uspl1, Rnf14, Zfp771, Slc25a38, Nploc4, Rbm14, Gm21992, Efr3a, Naxe, Alg10, Topors, Snrpa, Tzmp1, Slc29a3, Rnf146, BC024978, Alg8, Uba2, Pomgnt1, Tcte3, Smarcb1, Nfyc, Necap1, Mrps24,
Nus1, Rbm8a, Cul5, Hnrnpab, Rplp0, Srsf6, Commd8, Smap2, Wdr77, Atp5pb, Ttpal, Rce1, Nomo1, Zfp619, Kansl3, Trappc8, Alas1, Ppil4, Tdp1, Rab7, Prpf39, Ccdc62, Dele1, Tjp1, Hlcs,
Dtd2, Clcc1, Ermardl1, Rpl21, Ei24, Cnpy3, Zyg11b, Spr, Uqcrc1, Snrnp70, Slc48a1, Zfp68, Bcas2, Rsph3a, Phf5a, Aco2, Crk, Rbm25, Dennd6b, Ier3ip1, Fam53c, Fbxw4, Ermardl2, Rpf1, Focad,
Psmd4, Srd5a3, Mrpl27, Eme1, Adprs, Dync1h1, Rab3gap1, Riok2, Luc7l, Fh1, Tatdn1, Ndufb9, Twf1, Slc25a3, Golga5, Dph6, Trpc4ap, Ncbp3, Prpsap2, Taf5, Bltp2, Cc2d1b, Khdc4, Rps27rt, Rab13,
Rhot1, Nrdc, Nasp, AW549877, Szrd1, Atp9b, Ensa, Lcmt2, Mapda, Glo1, Rabl6, Aars2, Psmd7, Dip2b, Smu1, Exoc6b, Arf1, Eif3e, Specc1l, Topbp1, Krcc1, Zranb2, Rpap2, Glmn, Acad12,
Zfp69, Degs1, Iqch, Aagab, Tfam, Tpcn1, Drc10, Gm33989, 2310009B15Rik, Zfp873, Fancl, Avl9, Zpr1, Arhgef7, Meaf6, Map2k4, Edc3, Mkrn2, Bltp3b, Ankrd52, Mmadhc, Zfp688, Cpt2, Ndufa12, Adipor2,
Eif2s2, Rragc, Cdc5l, Mtfr1, Vamp2, Ppwd1, Cenpk, Hsp90aa1, Cse1l, Cisd2, Pskh1, Ostc, Med21, Napa, Stk36, Rnf25, Cog6, Fth1, Polr3b, Usp10, Pias1, Mapk1, Nrbp1, Gbe1, Ube2z,
Trir, Pih1d1, Aldh16a1, Fam204a, C330018D20Rik, 9530068E07Rik, Ndfip1, Iba57, Ttf1, Eif1, Epc1, Tmco1, Ubr3, Styxl1, Mdh2, Frs2, Dnajb12, Zfp213, Gm5617, Rabif, Rps3, Capza2, Eif3f, Snx7, Rab5b,
Trit1, Pex7, Kctd20, Ostm1, Rps3a1, Acbd3, Nop58, Washc4, Rpl5, Rasa2, Abhd17a, Paxip1, Atp6v0e, Coro1b, Sptan1, Rhot2, Pip5k1c, Taf12, Rnf7, Atf4, Med28, Ppp6r3, Bphl, Rab35, Rfk,
Api5, Kdelr2, Ccdc171, Rere, Grpel2, Ppp1ca, Oma1, Pdia3, Catsper2, Smurf2, Gnl2, Kmt5b, Ddrgk1, Cyth3, Lsm14a, Aven, Denr, Arcn1, Ranbp2, Slc25a51, Phf20l1, Slc66a1, Sephs2, Akr7a5, Ssr3,
Tcea1, Hsf1, Bop1, Cog2, Zfp638, Sptlc1, Usp42, Rps29, E4f1, Rnf187, Ulk1, Ap1ar, Ythdf3, Actr8, Ddx50, Tbc1d9b, Stk4, Slc61a1, Mettl25, Ccdc59, Orc4, Mbd5, Wdr41, Ncoa3, Chd1l,
Efhd2, Ints13, Fgfr1op2, U2af1, Rnps1, Rae1, Sf3b1, Rufy2, Snrpe, Anapc10, Abce1, Tagap1, Cep78, Cox6a1, Pom121, Ninj1, 2410002F23Rik, Pigq, Trim32, Crls1, Cfap97, Sft2d3, Atp7b, Alg11, Nprl3,
Ccng1, Psma3, Pink1, Usp21, Nsfl1c, Kat7, Tor1b, Akirin1, Plbd2, D8Ertd738e, Rsl1d1, Paip2, Cyc1, Mob2, Drap1, AI837181, Zfp318, Tecr, Rps15, Ranbp9, Vcl, Lemd2, Mtmr10, Tfrc, Caap1,
Bcl2l13, Strn4, Fkrp, Actn4, 4930453N24Rik, Zzz3, Tbc1d10a, Chkb, Rrp1, Usp53, Pikfyve, Idh1, Rbm6, Nmt1, Gna11, Trmt10c, Spg7, Tomm22, Bloc1s1, 2300009A05Rik, Tmem42, Elavl1, 1110004F10Rik, Taf2, Coq9,
Ciapin1, Ptpra, Iqgap1, Rufy1, H13, H3f3b, Micos10, Cacfd1, Zkscan1, Immt, Vcpkmt, Fus, Csgalnact2, Cct8, Tsg101, Drg1, Jak1, Cox8a, Heatr6, Rbm12, Pcyox1, Cpne1, Hdhd5, Osbpl11, Atp6v0a2,
Snrk, Pcif1, Lipt2, Ddx39a, Ddx23, Ube3b, Kctd10, Edc4, Rpl27, Snw1, Slc5a6, Atraid, Ppie, Canx, Sec22b, Zwilch, Rpl4, Garin5a, Emc10, Psma4, Ap2m1, AY074887, Arhgap35, Rdh14, Txnl1,
Sqstm1, Mia3, Glrx3, Rpl14, Pcnt, Mast2, Nrf1, Dhx9, Dnajb1, Cct2, Ankfy1, Nmd3, Rc3h2, Mrpl15, Wdr74, Otub1, Mtch2, Zfp445, Opn3, Cmpk1, Eps15, Smyd2, Tmem245, Psmc6, Lcor,
Ylpm1, Mrpl17, Prkar1a, Cop1, Atg101, Rpe, Thrap3, Slc72a1, Tbc1d5, R3hdm4, Kiss1r, Snapin, Phrf1, Hmox2, Slc18a1, Atp6v1b2, Supt5, Pxn, Nenf, Ifngr1, Ankrd39, Txndc11, Vps37a, Cnot7, Tax1bp1,
Ddx17, Prpsap1, Med11, Trim39, Nsun4, Cpsf1, Psma6, Dnaja3, Oaz1, Ahctf1, Slc25a46, Rnf10, Tex261, Bclaf1, Calu, Zmat5, Uqcr10, Slc30a6, Rnf19a, Gmeb2, Vps26a, Slc30a9, Prepl, Ppm1b, Camkmt,
Rnf111, Bloc1s2, Nabp1, Tmed9, Rnf34, Srsf3, Auh, Adprh, Tmem87b, Nol7, Rpl35a, Iqcg, Dars1, Spink10, Fbxo38, Srrm2, Pithd1, Trappc2l, Mrps17, Galns, Atp6v1e1, Klf7, Relch, Pign, Yju2b,
Zkscan8, Gatd3a, Gnai3, Armc1, Afg2a, Pstk, Nudt6, Ipo7, Tubb4b, Mtres1, Mbd3, Uri1, Cant1, Cherp, H2-L, H2-D1, Afg2b, Sfpq, Dhps, Zdhhc13, Rala, Mtpn, Tmem165, Mettl22, Fam133b,
Zfp706, Mdm4, Dennd10, Stmp1, Ppia, Gadd45gip1, Susd6, Psmg1, Nsf, Dtx2, Zfp871, Bcl7b, Metap1, Ebna1bp2, Copb1, Cfap57, Cap1, Tmem214, Sin3b, Ppp1r12b, Mob4, Rpl15, Nkiras1, Sltm, Fxn,
Bola3, Nudt8, Ccnq, Rc3h1, Polr1f, Tubg1, Retreg3, Faf2, Prpf8, Ppib, Ncoa5, Rfxap, Sanbr, Ythdc1, Zfp346, Tas1r1, Nol9, Asnsd1, Asdurf, Tceanc, Nap1l4, Rnf8, Pum1, Thap1, Ube2v2,
Acot7, Ginm1, Psmb2, Bckdk, Arhgef11, Pmpca, Entr1, E2f4, Skp1, Brpf3, Snrpa1, Ywhaq, Pak2, Amn1, Tomm5, Ptpa, Crat, Tmem134, Aip, Tbca, Malsu1, Acer3, Fbxo46, Laptm4a, Rpl29,
Psme3, Dguok, Ykt6, Rps8, Luzp1, Ranbp3, Eloa, Srsf10, Kif20a, Brd8, Selenoo, Atxn7l2, Hddc2, Rmp64, Polr2c, Tm2d3, Coq2, Hint2, Bnip3, Snrpb, Cdc42se2, Sdcbp, Hcfc2, Uros, Bccip,
Pi4k2a, Zfp60, Trim28, Ppp1r15a, Plekha4, Hars2, Hars1, Copb2, Ndufs5, Slc2a1, Nt5c3b, Klhl10, Fastk, Ino80c, Rfx3, Ints14, Cep83, Cdca7, Recql4, Lrrc14, Tnrc6c, Rpl6, Rab22a, Clcn7, Casc3,
Kdm4d, Cwc15, Bax, Calr, Desi2, Trim45, Tmbim6, Rbm28, Cnep1r1, Ccdc43, Arfgef2, Tab1, Sugp1, Pigt, Med24, Mau2, Rb1cc1, Rab18, Srcap, Tprg1l, Nsmce3, Dennd1a, Cebpg, Prmt5, Rabgef1,
Pmf1, Hnrnpm, Pank2, Mrpl2, Klc4, Polr2a, Srp14, Rap1a, Ndel1, Eci1, Kidins220, Dgkd, Ska3, Mrpl57, Dennd11, Kdg4, Plag1, Zbtb9, Fam76a, Cers5, Tbrg4, Vps25, Ctbp1, Spata33, Mtmr2,
Chmp1a, Zcchc17, Snrnp40, Ndufb8, 1810055G02Rik, Mrps2, Cnot4, Wdr76, Rnaseh1, Mfap1a, Psmd11, Cep20, Cct4, Gnpat, Fsaf1, Champ1, Larp4, Arrdc2, Tcp1, Mrpl18, Arnt, Mtg2, Ints7, Dtl, Rpain,
Uqcrb, Ramacl, Pdlim7, Hint3, Dtwd2, Rell2, Hdac3, Acat2, Psmd12, Sec13, Trim23, Trappc13, Shld3, Nars2, Dennd4c, Ap1m1, Lrch3, Rpl26, Ccar1, Sem1, Atad3a, Lypla1, Mtg1, Gmppa, Gapdh,
Atp1a1, Ss18, Srp72, Mios, Rps23, Rbm17, Eif2b3, Wdfy3, Sacm1l, Ppp1r8, Aktip, Stxbp4, Cox11, Ppp3cb, Chmp5, Bag1, Hmgxb4, Guk1, Zfp326, Dnaja1, Hspa5, Dnm1l, Dcp1a, Gtpbp8, Cmtm6,
Srsf5, Smg9, Selenof, Rabggta, Mtf2, Hs2st1, Eif2ak4, Nup188, Dolk, Sra1, Usp48, Tbc1d14, Katnbl1, Hint1, Ercc4, Tmem183a, Riok3, Fpgs, D5Ertd579e, Tvp23b, Strn, Morc2a, Srp19, Fxr2, Atf1,
Crem, Nae1, Ca7, Mylip, Psmg3, Dnaja2, Psap, Tcerg1, Saysd1, Cotl1, Actr2, Rfc4, Vps4a, Dhx37, Rpl3, C1galt1, Mrpl9, Chuk, G3bp1, Nol10, Sec61a2, Pdss2, Rnf135, Trpm7, Nxf1

Factor: Phf8 (PHD finger protein 8)
